Pou5f1
Mus musculus, miEAA, NPInter mature

microRNAs (18):
mmu-miR-1192 mmu-miR-1903 mmu-miR-1905 mmu-miR-1955-5p mmu-miR-21a-3p mmu-miR-378a-3p mmu-miR-421-3p mmu-miR-465a-3p mmu-miR-465b-3p mmu-miR-465c-3p mmu-miR-466d-3p mmu-miR-484 mmu-miR-495-3p mmu-miR-542-3p mmu-miR-599 mmu-miR-674-3p mmu-miR-7a-1-3p mmu-miR-881-3p
